# GOCC_U11_SNRNP

Organism: Mus musculus
Source: MSigDB 2026.2.Mm, GO cellular component

U11 snRNP

Members (5):
Gm24890, Rnu11, Gm22472, Gm25097, Gm25785

Exact source: GO:0005692
